Kinase: ERBB3 (erb-b2 receptor tyrosine kinase 3)
Species: Homo sapiens
Database: KEA3, ARCHS4.coexp library
Content: genes co-expressed with the kinase across public RNA-seq samples

Co-expressed genes (300):
SREBF1, SACK1E, ISX, KHK, SERINC2, TKFC, MAOA, COL27A1, F11R, SLC23A1, DGAT1, MYO5B, AHSG, ESRP1, TMC4, A2M, ARHGEF5, MTMR11, USH1C, CAMSAP3, GNA11, EPS8L3, ACE2, LGALS4, SPINT1,
GPA33, CNOT12, CYP2J2, VIL1, SLC39A5, SERPIND1, SLC44A4, SLC6A19, ESPN, ASGR1, SLC15A1, PLEKHA6, NHERF1, SEMA3B, PKP3, FMO5, CFB, NUMA1, CEACAM5, FUT3, CNNM4, ALDH3B2, MUC13, SLC17A4, MLPH,
PRAP1, MUC3A, CDHR2, TFF3, MEP1B, LAMA5, SCNN1A, CPT1A, CAPN9, DQX1, MISP, EPS8L1, PLCB3, ADGRG6, GJB1, BICDL2, EPN3, NR1I2, TMEM45B, ZNF664, RBBP8NL, PLS1, PROC, NOTUM, C5,
EMP2, CREB3L3, RAB25, SMARCD2, LSR, SLC5A9, ITIH2, HR, GBA3, EPHB4, LGALS3BP, AQP5, SPDEF, GUCY2C, KLF5, F5, ERGIC1, MUC17, ST14, TSPAN15, IL22RA1, CREB3L4, FABP2, B3GNT3, IL17RE,
MYH14, CEACAM1, APOB, MICALL2, SLC10A2, PLEKHA7, FGFR4, SERPINA5, EPCAM, MEP1A, AKT1, ATP1A1, CHDH, SSH3, ELMO3, ITIH3, TMPRSS2, AGR2, C4A, SI, ELF3, GUCA2A, ADCY6, TMEM54, IGFBP1,
CP, NET1, TRPS1, PTPRF, GPX2, MLEC, CGN, TRIM15, GMDS, PPP1R16A, SLC9A3, RTKN, DUSP9, HNF4G, JUP, SACK1H, GSE1, RNF128, BAIAP2L1, MAVS, DDR1, XBP1, ITPR3, SOX13, EVPL,
SEMA4G, DSC2, PRSS8, CEP170B, LLGL2, SLC22A23, CDC50B, IQANK1, TJP2, NHERF4, KRT18, PRR15L, BTNL3, ZNF217, TJP3, PCK1, ANO9, SLC5A1, ENTPD5, HID1, FXYD3, CHP2, MST1P2, SERPINF2, MGAT4B,
BCAS3, B3GALT5, CLCA1, HNF4A, IHH, TPRN, KRT19, MOGAT2, CDHR5, ACOX1, SELENOP, PTPRK, PCK2, GRHL2, PROM2, TRPM4, GGT6, NBL1, ARHGEF16, PLXNB2, ADH1C, G6PC1, FOXA1, PRR15, POF1B,
CERS2, CDX2, HSD11B2, EPS8L2, CLMN, MAL2, CLRN3, TMIGD1, SYTL2, TSPAN8, IGSF3, SERPINA6, LRP5, TF, FABP1, BCAM, XPNPEP2, CTNND1, KIAA1671, ENTPD8, EHF, RNF43, RAB17, BAIAP2L2, ATP2C2,
KCTD3, SH3D19, NECTIN4, DAG1, RHBDF1, PLXNB1, ESRP2, MYO1D, PRLR, SERPINA1, PHGR1, F2, STARD10, TMEM184A, GIPC1, MUC1, SH3GLB2, DPEP1, CANT1, DSG2, GATA3, MST1R, EPPK1, MST1, KRT8,
RRBP1, RAPGEFL1, ST6GALNAC1, AMN, SHROOM3, RBM47, FAM3D, CDH17, CYP4F12, C2, ATP8B1, SERPINA11, ENTPD2, SLC6A8, ARHGEF34P, SLC12A2, MYO1A, CYB561, CLDN3, SOWAHB, TST, CELSR1, CDH1, CES2, SLC9A2,
DSP, ENPEP, ALDOB, MATN3, VWA1, CDC42BPB, AZGP1, BPIFB2, CMTM4, ALB, CBLC, PCDH1, KRT20, CDC42BPG, PTPRH, DAB2IP, CRACR2B, MTTP, NHSL3, MYO5C, MMP15, AP1M2, ZG16, SDCBP2, CLDN7
